AOC1 (Homo sapiens): relations recorded in curated interaction databases

AOC1 interacts with CUL1 (IntAct) [PMID 21145461]; CYB561A3 (BioGRID) [PMID 21516116]; DAO (HPRD) [PMID 8195119]; DAZAP2 (IntAct/BioGRID) [PMID 32296183]; DNM2 (HPRD) [PMID 12419186]; FGD1 (HPRD) [PMID 12913069]; FOXH1 (IntAct/BioGRID) [PMID 32296183]; KRTAP8-1 (IntAct/BioGRID) [PMID 32296183]; NTAQ1 (IntAct/BioGRID) [PMID 32296183]; POGZ (IntAct/BioGRID) [PMID 32296183]; RBPMS2 (IntAct/BioGRID) [PMID 32296183]; TIAL1 (IntAct/BioGRID) [PMID 32296183]; TLX3 (IntAct/BioGRID) [PMID 32296183]; ZC3H10 (IntAct/BioGRID) [PMID 32296183].